LRRC52 (Homo sapiens): relations recorded in curated interaction databases

LRRC52 interacts with CANX (BioGRID) [PMID 33961781]; CD151 (BioGRID) [PMID 33961781]; DIPK1A (BioGRID) [PMID 33961781]; DIPK1B (BioGRID) [PMID 33961781]; EFNB1 (BioGRID) [PMID 33961781]; FAM3C (BioGRID) [PMID 33961781]; LRRC3 (BioGRID) [PMID 33961781]; MEOX2 (BioGRID) [PMID 32296183]; MIA2 (BioGRID) [PMID 33961781]; NRN1 (BioGRID) [PMID 33961781]; OR10A4 (BioGRID) [PMID 33961781]; PIGB (BioGRID) [PMID 33961781]; SPPL2B (BioGRID) [PMID 33961781]; SRPK2 (BioGRID) [PMID 26167880]; TMEM219 (BioGRID) [PMID 33961781]; TMEM59L (BioGRID) [PMID 33961781]; TPCN1 (BioGRID) [PMID 33961781]; ZDHHC6 (BioGRID) [PMID 33961781].